# mc1

Organism: Pristionchus pacificus
Source: WormBase anatomy annotations

marginal cell, type 1.

Genes expressed here (1):
- Ppa-nas-6: WBPaper00066305

Identifier: WBbt:0003709
Parent terms: is a marginal cell; part of metacorpus
